Organism: Mus musculus
Source: Alliance of Genome Resources disease annotations
Evidence codes: IEA electronic annotation

Associated genes (2):
- F2 (coagulation factor II): implicated via orthology, IEA based on F2 (Hsa)
- F7 (coagulation factor VII): marker via orthology, IEA based on F7 (Rno)

Disease: prothrombin deficiency
A thrombophilia that is characterized by bleeding symptoms due to low levels of circulating prothrombin, and has material basis in autosomal recessive inheritance of homozygous or compound heterozygous mutation in the gene encoding coagulation factor II, also known as prothrombin, on chromosome 11p11.
Identifier: DOID:2235
Synonyms: congenital factor II deficiency; factor II deficiencies; factor II deficiency; hypoprothrombinemia; hypoprothrombinemias
Parent terms: is a autosomal recessive disease; is a hemorrhagic disease; is a thrombophilia; is a Inherited Blood Coagulation Disease; is a Coagulation Protein Disorders
